# negative regulation of focal adhesion assembly (GO:0051895)

Organism: Rattus norvegicus
Source: miEAA, GO Annotations indirect mature

microRNAs (10):
- rno-miR-26b-5p
- rno-miR-216a-5p
- rno-miR-21-5p
- rno-miR-351-5p
- rno-miR-132-3p
- rno-miR-144-3p
- rno-miR-423-3p
- rno-miR-26a-5p
- rno-miR-212-3p
- rno-miR-21-3p
